Organism: Homo sapiens
Source: Enrichr library GO Molecular Function 2026
Set type: genes annotated to a Gene Ontology molecular function
Resource: http://www.geneontology.org/

Genes (27):
PPIP5K2 ITPKC AK5 AK9 NME1 NME2 PMVK CMPK2 NME4 AK8 NME6 IP6K1 NME3 IP6K2 NME7 AK1 NME5 AK3 IP6K3 CMPK1 AK6 ITPKA PPIP5K1 AK7 UAP1
AK4 ITPKB

Gene list: Phosphotransferase Activity, Phosphate Group as Acceptor (GO:0016776)
